Transcription factor: ZNF397 (zinc finger protein 397)
Species: Homo sapiens
Database: ChEA3 tissue library, colon
Content: genes co-expressed with the factor in samples of this tissue

Co-expressed genes (300):
PCDHB1, AC006509.7, GDPGP1, NEUROD2, PPM1N, GABBR2, APOBEC3D, LRTM1, CNKSR2, NUDT6, RIC8B, TTC39C, RP11-154D6.2, RP5-878I13.1, NMNAT1, ZNF273, SNAP23P1, PHB1P10, MIXL1, BCDIN3D, GOSR1, AC009967.3, GAPDHP63, MSS51, RP11-113I24.1,
RP4-775C13.1, NKX3-1, CIBAR1P2, SINHCAFP3, SUMF1, SLC4A1APP1, IGKV1-12, TPM3P1, SENP8, NDUFB4P1, MED31, LRRC4C, ANXA2P2, TMX2-CTNND1, SHOX, CMB9-22P13.1, IKBKB, SYT14, GAPDHP2, VRK3, MT3, RP5-994D16.11, GAPDHP40, RP11-266I3.1, CD47,
CLVS1, SIGLEC11, SMIM22, RP11-16L9.1, ATP1A4, RPSAP48, DPP3, SWSAP1, LRRC37A5P, LYPD4, KRT8P34, C9orf85, DHRS7B, KRT84, NPAT, RP11-567M21.3, RP5-862P8.3, DPH6, CFAP68, RPL7P59, UQCR10, TMEM105, CTSC, LTC4S, DNASE1,
SENP7, RP3-499B10.3, PCDHA5, CSMD1, C19orf25, RNF181, CNNM2, CSTF1, IL31RA, IL9R, HEATR3, LRTOMT, TMA16, SMUG1, ZNF429, KRT8P7, NUDT8, TSLIG3C, KRT18P31, CCDC170, CARF, ZNF268, CXorf38, HTATSF1P1, METTL25,
DDX43, CTB-134H23.3, U2AF1, MTCO1P15, NTNG1, IGKV1-33, CH507-42P11.1, ZBTB49, TMEM266, MRPL32, AC096664.1, CDNF, LRRC47, PABPN1, FKBP7, TMEM25, ZMAT5, LEMD3, FKBP1C, THAP7, MTCO2P12, TIMM10B, POGLUT1, CRBN, KIAA0513,
TMEM126A, WIPF3, WDR20, PLD5, CTDSPL2, NCBP2AS2, AP000687.1, MAIP1, CLEC16A, RNASEL, RNF121, NUBPL, LRPAP1, NOG, GSTP1, HLA-L, HSP90AB3P, C11orf52, NAP1L6P, DYNLT2B, COX7A2, TOR1A, KRT18P14, RP11-2I17.1, MRPL42,
EFNA4, RWDD2A, PDCL, TFF3, C8orf88, KRT8P43, RP11-249C24.12, HSD17B1, AC024560.3, C2orf68, SPDEF, HSD17B10, NDUFC1, RPS15AP6, RELCH, YWHAZP4, PCSK1N, TRAPPC5, FAM124A, RP11-439L8.2, SMIM7, CHMP2B, AGTRAP, TRBV2, KRT8P46,
GJD2, SPSB1, NPM1P39, TRAF6P1, PRR34, DOC2A, RFX6, TEFM, WDR48, HCG4P8, FAAH, SLC2A4, HAGH, CEP43, XYLB, ACTL10, TIMM50, Z97634.3, RP11-25H11.1, ATP5PO, AGK, COX6B2, PIP5KL1, SIK3, PCDHGA5,
NALF1, YBX1P1, IFI27L2, SSBP2, MRPS18C, FTLP6, C15orf61, RP11-1021N1.1, ESPNP, TMED9, IMP3, AIG1, GCNT4, SLC6A16, TYROBP, DNAJA1P3, OCIAD2, HGH1, RP11-290L1.4, RAD52, GDAP2, RP11-341D18.6, ANKRD39, UBE2N, ZNF100,
ARV1, RP11-617J18.1, IGFALS, MED30, HNRNPA3P1, MMAB, KRT18P34, LRRC28, TZMP1, ZSWIM4, C16orf89, BOLA2B, PRRT3, RP11-24B13.2, ZNF280D, PHACTR3, RP4-738P11.3, ING2, HIC1, CRTAM, SPATA17, CNGA1, IL32, RWDD3, AC091633.2,
SHPK, EYA3, NOXO1, TBL2, ANP32BP1, RP11-347J14.4, CIB1, DHRS7, C5orf15, GOT2, RAB6C-AS1, ZNF708, SMIM12, MYL12B, WDFY1, COX16, MRI1, ABHD18, SNAPC5, IGHMBP2, BTBD9, GAPDHP72, ABRAXAS2, DHRSX, ABHD14A,
SENP5, RPL7AP66, SCYL3, LRRC74B, ZNF596, TUBB8P11, SPATC1L, SLC66A3, SPTSSA, HMGB1P48, SLC60A2P1, RP4-569D19.5, SLC35E4, RAB19, ZNF688, IGKV1-9, IER3IP1, RAB7B, CTA-351J1.1, TAF1B, NSUN4, RPL36AL, DYNLT3, TPT1P2, PRMT7
